Organism: Candida dubliniensis CD36
Source: Gene Ontology annotations
Aspect: molecular function
Evidence codes: IEA electronic annotation

Genes annotated directly (1):
- PHO114 (Pho114p): enables, IEA

GO term: acid phosphatase activity
Catalysis of the reaction: an orthophosphoric monoester + H2O = an alcohol + phosphate, with an acid pH optimum.
Identifier: GO:0003993
Parent terms: is a phosphatase activity
